GO term: thiamine-phosphate diphosphorylase activity
Species: Candidozyma auris
Database: Gene Ontology annotations
Description: Catalysis of the reaction: 4-amino-2-methyl-5-diphosphomethylpyrimidine + 4-methyl-5-(2-phosphoethyl)-thiazole + H+ = diphosphate + thiamine phosphate.
Identifier: GO:0004789
Synonyms: thiamin-phosphate diphosphorylase activity; thiamin-phosphate pyrophosphorylase activity; thiamine-phosphate pyrophosphorylase activity
Parent terms: is a transferase activity, transferring alkyl or aryl (other than methyl) groups
Aspect: molecular function
Evidence codes: IEA electronic annotation

Genes annotated directly (1):
- CJI97_001401: enables, IEA
